Structure: incisor dental papilla
Species: Mus musculus
Database: Alliance of Genome Resources curated wild-type expression
Identifier: EMAPA:32893
Parent terms: is a dental papilla; part of incisor mesenchyme
Child terms with annotated genes: lower jaw incisor dental papilla (54); upper jaw incisor dental papilla (18)
Aspect: anatomical structure

Genes expressed here (44):
- Ano6 (anoctamin 6): (TS28, RNA in situ) PMID:19059364
- Ascl5 (achaete-scute family bHLH transcription factor 5): (TS27, immunohistochemistry) PMID:30426815
- Bmp4 (bone morphogenetic protein 4): (TS22, RNA in situ) PMID:19141669
- Foxj1 (forkhead box J1): (TS27, immunohistochemistry) PMID:18723525
- Prnp (prion protein): (TS26, immunohistochemistry) PMID:21083616
- Map2k1 (mitogen-activated protein kinase kinase 1): (TS24, RNA in situ) PMID:23239958; (TS27, RNA in situ) PMID:23239958; 1 more
- Arnt (aryl hydrocarbon receptor nuclear translocator): (TS25, immunohistochemistry) PMID:12068950
- Pou2f1 (POU domain, class 2, transcription factor 1): (TS28, RT-PCR) PMID:17948256
- Hspg2 (perlecan (heparan sulfate proteoglycan 2)): (TS27, immunohistochemistry) PMID:23722005
- Numb (NUMB endocytic adaptor protein): (TS27, immunohistochemistry) PMID:23841055
- Sox2 (SRY (sex determining region Y)-box 2): (TS28, immunohistochemistry) PMID:22835638; (TS27, immunohistochemistry) PMID:22835638; 2 more
- Ercc3 (excision repair cross-complementing rodent repair deficiency, complementation group 3): (TS24, RNA in situ) PMID:23239958; (TS27, RNA in situ) PMID:23239958; 1 more
- Fgf10 (fibroblast growth factor 10): (TS22, RNA in situ) PMID:12489159
- Col5a1 (collagen, type V, alpha 1): (TS26, RNA in situ) PMID:17024418
- Rspo4 (R-spondin 4): (TS26, RNA in situ) PMID:24616052
- Msx1 (msh homeobox 1): (TS22, RNA in situ) PMID:1680043
- Tgfb1 (transforming growth factor, beta 1): (TS23, immunohistochemistry) PMID:3320058
- Gnrhr (gonadotropin releasing hormone receptor): (TS28, RT-PCR) PMID:17948256
- Runx2 (runt related transcription factor 2): (TS27, RNA in situ) PMID:22300525
- Dkk1 (dickkopf WNT signaling pathway inhibitor 1): (TS26, RNA in situ) PMID:15759274
- Rps6ka3 (ribosomal protein S6 kinase A3): (TS24, RNA in situ) PMID:24416220; (TS22, RNA in situ) PMID:24416220; 1 more
- Il11ra2 (interleukin 11 receptor subunit alpha 2): (TS26, RNA in situ) PMID:7813775; (TS23, RNA in situ) PMID:7813775
- Fgfr1 (fibroblast growth factor receptor 1): (TS24, RNA in situ) PMID:1315677
- Evc2 (EvC ciliary complex subunit 2): (TS22, RNA in situ) PMID:23239958; (TS27, RNA in situ) PMID:23239958; 1 more
- Rps6ka6 (ribosomal protein S6 kinase A6): (TS26, RNA in situ) PMID:24416220; (TS22, RNA in situ) PMID:24416220; 1 more
- Pou3f1 (POU domain, class 3, transcription factor 1): (TS28, RT-PCR) PMID:17948256
- Dkk2 (dickkopf WNT signaling pathway inhibitor 2): (TS26, RNA in situ) PMID:15759274
- Sp6 (trans-acting transcription factor 6): (TS27, RNA in situ) PMID:14551215
- Il11ra1 (interleukin 11 receptor subunit alpha 1): (TS25, RNA in situ) PMID:21741611
- Has2 (hyaluronan synthase 2): (TS24, RNA in situ) PMID:27289075; (TS22, RNA in situ) PMID:27289075
- Sostdc1 (sclerostin domain containing 1): (TS22, RNA in situ) PMID:19141669
- Fgf3 (fibroblast growth factor 3): (TS22, RNA in situ) PMID:12489159
- Axin2 (axin 2): (TS27, knock-in reporter) PMID:19653310
- Orai1 (ORAI calcium release-activated calcium modulator 1): (TS28, immunohistochemistry) PMID:26178077
- Hand2 (heart and neural crest derivatives expressed 2): (TS23, RNA in situ) PMID:12729557
- Yap1 (yes-associated protein 1): (TS22, immunohistochemistry) PMID:21073982
- Eif3i (eukaryotic translation initiation factor 3, subunit I): (TS28, immunohistochemistry) PMID:22260994; (TS27, immunohistochemistry) PMID:22260994
- Wnt5a (WNT family member 5A): (TS24, RNA in situ) PMID:21246660; (TS22, RNA in situ) PMID:21246660; 1 more
- Ptn (pleiotrophin): (TS28, immunohistochemistry) PMID:22382872
- Aimp1 (aminoacyl tRNA synthetase complex-interacting multifunctional protein 1): (TS25, RNA in situ) PMID:9770485; (TS23, RNA in situ) PMID:9770485
- Rps6ka2 (ribosomal protein S6 kinase A2): (TS22, RNA in situ) PMID:24416220; (TS26, RNA in situ) PMID:24416220; 1 more
- Ahr (aryl-hydrocarbon receptor): (TS25, immunohistochemistry) PMID:12068950
- Rspo2 (R-spondin 2): (TS26, RNA in situ) PMID:24616052
- Rps6ka1 (ribosomal protein S6 kinase A1): (TS22, RNA in situ) PMID:24416220; (TS26, RNA in situ) PMID:24416220; 1 more

Further genes annotated to more specific terms (48):
- Acp5 (acid phosphatase 5, tartrate resistant)
- Aldh1a1 (aldehyde dehydrogenase family 1, subfamily A1)
- Aldh1a3 (aldehyde dehydrogenase family 1, subfamily A3)
- Appl2 (adaptor protein, phosphotyrosine interaction, PH domain and leucine zipper containing 2)
- Bcl11b (B cell leukemia/lymphoma 11B)
- Bmpr1a (bone morphogenetic protein receptor, type 1A)
- Crabp1 (cellular retinoic acid binding protein I)
- Dact1 (dishevelled-binding antagonist of beta-catenin 1)
- Dkk3 (dickkopf WNT signaling pathway inhibitor 3)
- Dlx2 (distal-less homeobox 2)
- Dlx5 (distal-less homeobox 5)
- Dlx6 (distal-less homeobox 6)
- Dspp (dentin sialophosphoprotein)
- Enpp2 (ectonucleotide pyrophosphatase/phosphodiesterase 2)
- Fam20c (FAM20C, golgi associated secretory pathway kinase)
- Gli1 (GLI-Kruppel family member GLI1)
- Hey1 (hairy/enhancer-of-split related with YRPW motif 1)
- Hey2 (hairy/enhancer-of-split related with YRPW motif 2)
- Ibsp (integrin binding sialoprotein)
- Inhba (inhibin beta-A)
- Itga4 (integrin alpha 4)
- Kit (Kit proto-oncogene receptor tyrosine kinase)
- Lef1 (lymphoid enhancer binding factor 1)
- Lrp4 (low density lipoprotein receptor-related protein 4)
- Mir143 (microRNA 143)
- Mir145a (microRNA 145a)
- Msx2 (msh homeobox 2)
- Notch1 (notch 1)
- Pcdhga12 (protocadherin gamma subfamily A, 12)
- Prkar1a (protein kinase, cAMP dependent regulatory, type I, alpha)
- Prrx2 (paired related homeobox 2)
- Reln (reelin)
- Sack1h (scaffolding CK1 anchoring protein H)
- Satb2 (special AT-rich sequence binding protein 2)
- Sdc1 (syndecan 1)
- Slc26a2 (solute carrier family 26 (sulfate transporter), member 2)
- Smoc2 (SPARC related modular calcium binding 2)
- Spry4 (sprouty RTK signaling antagonist 4)
- Tcf7 (transcription factor 7, T cell specific)
- Timp1 (tissue inhibitor of metalloproteinase 1)
- Timp2 (tissue inhibitor of metalloproteinase 2)
- Traf4 (TNF receptor associated factor 4)
- Wnt10a (WNT family member 10A)
- Wnt11 (WNT family member 11)
- Wnt4 (WNT family member 4)
- Wnt5b (WNT family member 5B)
- Wnt6 (WNT family member 6)
- Xbp1 (X-box binding protein 1)
